Organism: Mus musculus
Source: Rat Genome Database disease ontology annotations
Evidence codes: IDA direct assay; IEP expression pattern; IMP mutant phenotype; ISO sequence orthology

Genes annotated directly (98):
- Casp7 (caspase 7): treatment, ISO PMID:29781318
- Adam19 (ADAM metallopeptidase domain 19): IEP PMID:24103556
- Havcr1 (hepatitis A virus cellular receptor 1): IEP PMID:22257277
- Ccl2 (C-C motif chemokine ligand 2): ISO from CTD PMID:28318631
- Arg2 (arginase type II): ISO PMID:18552509
- Smad3 (SMAD family member 3): ISO from CTD PMID:28318631
- Tgfb2 (transforming growth factor, beta 2): ISO from CTD PMID:17164399
- Arg1 (arginase, liver): ISO PMID:18552509
- Nos3 (nitric oxide synthase 3, endothelial cell): ISO from CTD PMID:26207612
- Prmt7 (protein arginine N-methyltransferase 7): ISO from ClinVar
- Csf1 (colony stimulating factor 1 (macrophage)): IEP PMID:23628901; IMP PMID:16951369
- Npr1 (natriuretic peptide receptor 1): IMP PMID:19223006
- Shh (sonic hedgehog signaling molecule): IEP PMID:22302193
- Cd14 (CD14 antigen): IEP PMID:10966493
- Il1rn (interleukin 1 receptor antagonist): IMP PMID:11123344; ISO PMID:21975862
- Tnfrsf1a (tumor necrosis factor receptor superfamily, member 1a): ISO PMID:19541932
- Scnn1g (sodium channel, nonvoltage-gated 1 gamma): ISO PMID:17475897
- Nos2 (nitric oxide synthase 2, inducible): ISO from CTD PMID:26207612
- Casp3 (caspase 3): treatment, ISO PMID:29781318
- Adam10 (a disintegrin and metallopeptidase domain 10): IEP PMID:24103556
- Skil (SKI-like proto-oncogene): ISO PMID:19382458
- Col3a1 (collagen, type III, alpha 1): ISO from CTD PMID:17164399
- Tnf (tumor necrosis factor): ISO PMID:19541932
- Cdh1 (cadherin 1): ISO from CTD PMID:31697999
- Pak2 (p21 (RAC1) activated kinase 2): ISO PMID:15629889
- Ccl11 (C-C motif chemokine ligand 11): ISO PMID:15673311
- Tnfrsf11b (tumor necrosis factor receptor superfamily, member 11b (osteoprotegerin)): IEP PMID:22943310
- Adamts1 (ADAM metallopeptidase with thrombospondin type 1 motif 1): ISO PMID:17583485
- Ager (advanced glycosylation end product-specific receptor): IMP PMID:23677242
- Adm (adrenomedullin): ISO PMID:18945953
- Drd1 (dopamine receptor D1): IEP PMID:14612384; ISO PMID:14612384
- Snai1 (snail family zinc finger 1): ISO from CTD PMID:28318631
- Hsd11b2 (hydroxysteroid 11-beta dehydrogenase 2): ISO PMID:17475897
- Ccn2 (cellular communication network factor 2): ISO PMID:18987110
- Avpr2 (arginine vasopressin receptor 2): ISO PMID:18971210
- Scnn1b (sodium channel, nonvoltage-gated 1 beta): ISO PMID:17475897
- Casp9 (caspase 9): treatment, ISO PMID:29781318
- Sell (selectin, lymphocyte): ameliorates, ISO PMID:10398147
- Gfer (growth factor, augmenter of liver regeneration): ISO PMID:24844766
- Scnn1a (sodium channel, nonvoltage-gated 1 alpha): treatment, ISO PMID:17475897
- Il1b (interleukin 1 beta): IEP PMID:22048127; ISO PMID:21370451
- Col1a2 (collagen, type I, alpha 2): ISO PMID:20660018
- Parp1 (poly (ADP-ribose) polymerase family, member 1): treatment, ISO PMID:29781318
- Abl1 (Abl proto-oncogene 1, non-receptor tyrosine kinase): ISO PMID:15629889
- Serpine1 (serine (or cysteine) peptidase inhibitor, clade E, member 1): ISO PMID:11832778; ISO from CTD PMID:28318631 | treatment, ISO PMID:12365557
- Nppc (natriuretic peptide type C): ISO from CTD PMID:26207612
- Acta2 (actin alpha 2, smooth muscle, aorta): ISO from CTD PMID:28318631
- Nppb (natriuretic peptide type B): ISO from CTD PMID:26207612
- Akt1 (Akt serine/threonine kinase 1): ISO PMID:22085202
- Tlr9 (toll-like receptor 9): IEP PMID:21544241
- Mtor (mechanistic target of rapamycin kinase): ISO PMID:22085202
- Cfl1 (cofilin 1, non-muscle): ISO PMID:24761003
- Hspa5 (heat shock protein family A (Hsp70) member 5): treatment, ISO PMID:25707520
- Irf1 (interferon regulatory factor 1): ISO PMID:12787392
- Ddit3 (DNA-damage inducible transcript 3): treatment, ISO PMID:25707520
- Cltrn (collectrin, amino acid transport regulator): ISO from CTD PMID:12887829
- Ace (angiotensin I converting enzyme): treatment, ISO PMID:21667191
- Col1a1 (collagen, type I, alpha 1): ISO PMID:20660018
- B2m (beta-2 microglobulin): ISO PMID:19536607
- Mapk3 (mitogen-activated protein kinase 3): treatment, ISO PMID:28063381
- Agt (angiotensinogen): ISO from CTD PMID:26207612
- Hipk2 (homeodomain interacting protein kinase 2): ISO from CTD PMID:28318631
- Nqo1 (NAD(P)H dehydrogenase, quinone 1): ISO PMID:20734248
- Fbn1 (fibrillin 1): IEP PMID:17200203 | treatment, IDA PMID:17200203
- Irf5 (interferon regulatory factor 5): treatment, ISO PMID:31177020
- Romo1 (reactive oxygen species modulator 1): ISO PMID:28791399
- Mapk1 (mitogen-activated protein kinase 1): treatment, ISO PMID:28063381
- Tgfb1 (transforming growth factor, beta 1): ISO from CTD PMID:17164399
- Hey2 (hairy/enhancer-of-split related with YRPW motif 2): ISO from CTD PMID:28318631
- Gja4 (gap junction protein, alpha 4): ISO PMID:12644912
- Keap1 (kelch-like ECH-associated protein 1): ISO PMID:20734248
- Nppa (natriuretic peptide type A): IEP PMID:19223006; ISO PMID:19223006; ISO from CTD PMID:26207612
- Relb (Relb proto-oncogene, NFKB subunit): ISO PMID:9328931
- Hey1 (hairy/enhancer-of-split related with YRPW motif 1): ISO from CTD PMID:28318631
- Muc20 (mucin 20): IEP PMID:14565953
- Csf1r (colony stimulating factor 1 receptor): IEP PMID:16951369
- Cat (catalase): ISO PMID:21305585
- Cyp2j9 (cytochrome P450, family 2, subfamily j, polypeptide 9): ISO PMID:25840911
- Becn1 (beclin 1, autophagy related): ISO PMID:23314838
- Adam17 (a disintegrin and metallopeptidase domain 17): IEP PMID:24103556
- Edn1 (endothelin 1): ISO PMID:12887768; ISO from CTD PMID:26207612
- Tnfrsf1b (tumor necrosis factor receptor superfamily, member 1b): IMP PMID:10564241; ISO PMID:19541932
- Casp12 (caspase 12): treatment, ISO PMID:25707520
- Ifng (interferon gamma): ISO PMID:21216449
- Adcy6 (adenylate cyclase 6): ISO PMID:18971210
- Lum (lumican): ISO PMID:12787392
- Fn1 (fibronectin 1): ISO PMID:12218318; ISO from CTD PMID:28318631
- Postn (periostin, osteoblast specific factor): IEP PMID:22167593
- Mir494 (microRNA 494): IEP PMID:25854542
- Hes1 (hes family bHLH transcription factor 1): ISO from CTD PMID:28318631
- Rela (Rela proto-oncogene, NFKB subunit): ISO from CTD PMID:28318631
- Pdgfb (platelet derived growth factor subunit B): ISO PMID:10644908
- Gja5 (gap junction protein, alpha 5): ISO PMID:12644912
- Icam1 (intercellular adhesion molecule 1): ISO PMID:10930117
- Gjb6 (gap junction protein, beta 6): ISO PMID:12644912
- Adam12 (ADAM metallopeptidase domain 12): IEP PMID:24103556
- Ccl20 (C-C motif chemokine ligand 20): ISO from CTD PMID:28318631
- Mmp7 (matrix metallopeptidase 7): ISO from CTD PMID:28318631

Further genes annotated to more specific terms (4):
Bmp4, Mmp9, Tbx18, Timp1

Disease: ureteral obstruction
An urinary tract obstruction that is characterized by a blockage in one or both of the tubes (ureters) that carry urine from the kidneys to the bladder.
Identifier: DOID:5199
Synonyms: ureteral obstructions
Parent terms: is a ureteral disease; is a urinary tract obstruction
Child terms with annotated genes: congenital anomalies of the kidney and urinary tract 2 (4)
